ZNF773 (zinc finger protein 773)
Homo sapiens, ChEA3 tissue library, other lower GI

Content: genes co-expressed with the factor in samples of this tissue

Co-expressed genes (300):
DAO, F9, UGT2B27P, UGT1A6, IGHV1-45, FOXI1, APOA5, RP11-468N14.3, SLC22A6, CYP2E1, UGT2B10, UGT2B4, APCS, UGT1A9, HP, C3P1, SLC22A12, CYP2A6, UGT1A7, SERPINA11, KNG1, HPX, UMOD, PLG, MAT1A,
CRP, AMBP, HAO1, AQP2, UGT1A8, CYP4A11, APOH, UGT2B7, ITIH1, UGT2A1, UGT1A4, IGHV3-19, UGT2A3, RP4-608O15.3, NAT8, SERPINC1, ATP6V1G3, C9, SLC17A3, RP11-468N14.7, TMEM174, RP11-618I10.4, FGA, RP11-1267H10.3, TF,
HRG, UGT2B15, ITIH3, IGHV3-48, ITIH4, UGT2B28, CTD-2005D20.1, TMPRSS11E, RP11-704M14.2, SLC22A7, RP11-812E19.9, BAAT, APOA2, PGLYRP2, PON1, IGHV1OR15-9, FOXI2, UGT1A13P, AHSG, ASGR2, HPD, SPOPL, UGT2A3P7, RP11-1267H10.4, UGT2B17,
IGHJ4, IGHV3-38, DTNA, CLCNKB, UGT2B11, CLCNKA, UGT1A10, DPYS, RPL17P11, IGKV1OR2-108, IGHJ5, IGHV3-62, FGG, MS4A12, IGHV1-67, SLC12A1, UGT1A1, IGLV3-25, CH507-152C13.3, C8A, SLC22A8, IGLV2-18, IGHJ2, IGHV3-6, RP13-644M16.5,
IGKV6D-21, IGKV1-33, CFHR4, IGHV3OR16-12, UGT1A11P, UGT1A3, IGHV5-51, SLC25A47, IGLV2-5, IGKV3-7, AC009286.1, GC, RP11-618I10.2, RP11-618I10.1, AC114812.9, RP11-1267H10.1, IGKV2-28, AZGP1, IGKV1D-35, CYP2C8, SLC17A2, IGKV2D-40, IGHV3-49, IGHJ3, CLCA4,
USP40, IGHV3-66, IGKV3-20, IGHV1OR15-2, IGLC1, IGLV8-61, IGHV3-30, SERPIND1, LYRM2, IGKV6-21, CFHR5, IGHJ3P, IGHV7-56, IGLV2-34, BHMT, IGLV3-1, UGT1A2P, IGKV1-6, IGHV3-47, SAA4, IGKV1-9, SLC4A9, CFHR2, IGHV3-33, RP11-468N14.09,
IGLV2-11, IGKV1D-27, IGLV3-21, RP11-468N14.5, TAT, IGHV3-35, ATP6V0A4, IGHV1-3, KCNJ1, APOC4-APOC2, IGHV4-28, ORM1, CRTAC1, UGT1A5, IGKV2-40, RP11-294C11.5, C8B, CTD-2007N20.1, IGLJ3, IGKV1D-39, IGHV1-14, ADH4, SLC22A1, IGHV3-23, AC136616.2,
IGHV3-41, FGB, TMEM72, IGKV3-11, F2, AC114812.10, IGHV3-75, IGLV2-33, IGLV4-60, IGHV3-20, PRODH2, NXPE4, IGKV1-27, IGHV1-46, RP11-812E19.14, MROH2A, IGHV3OR15-7, IGKV3D-15, UGT2B29P, IGLJ2, IGLC3, CA1, IGKV3D-20, IGKV1OR22-1, IGHV3-43,
IGHV3-74, CEACAM7, UGT1A12P, IGHV3-21, MBL2, IGKV2-26, PROSER1, TRAV27, IGLV4-69, IGHV3OR16-9, IGLV3-29, FCN2, AC114812.5, IGHV1-18, IGLV5-37, CPB2, AMPD1, RP11-468N14.4, IGHV3-71, IGLV2-8, IGLV1-44, VTN, CA2, IGKV1-5, UGT2A2,
IGHV3-53, IGLC2, IGLV3-27, IGKV2D-24, ADH1C, IGKV1D-8, FGF21, CEACAM5, IGHV4-61, IGKV1D-43, PGC, IGKV2-29, IGLV7-43, IGHJ1, RP13-644M16.4, PSMC1P5, UGT2B24P, DNAJB3P, IGHV2-26, HJV, RPS28P7, C6orf58, RP11-468N14.6, IGHV1-12, IGHV4-39,
UGT2B25P, IGLV1-40, HPR, AC141272.1, CH17-224D4.1, RP13-644M16.1, IGHA2, CRYAA, IGKV1D-13, IGKV2D-29, IGKV3-15, UGT2B26P, IGLJ1, RP11-790I12.6, IGLV1-47, IGHV3-52, IGLV3-16, SLC22A10, IGKV1-17, IGHV2-5, IGHV3-65, IGHV3-72, SDS, HAO2, IGHV3-11,
GDF2, IGHV3-60, IGHV3-25, AQP10, IGLV2-14, SLC17A1, IGLV1-41, ADH1A, SCML2P1, CFHR3, HEPN1, IGHA1, CEACAM6, RP13-644M16.3, IGKV2D-18, RP11-618I10.3, IRX1, IGKV2OR2-2, IGHV1OR15-6, IGHV3-42, IGLV3-10, IGKV2-24, RP11-1166P10.8, AC103563.5, AHCYL2
